Organism: Homo sapiens
Source: Enrichr library PFOCR Pathways 2023
Set type: genes read from a pathway figure of a published paper
Resource: https://pfocr.wikipathways.org/

Genes (9):
LRP6, MMP7, APC, ILK, SMAD2, SMAD3, LRP5, SMAD4, GSK3B

Gene list: PMC5670149 F1
Study: PMC5670149
